Prdm13 (PR/SET domain 13)
Drosophila melanogaster, GTRD 18.06

Method: at least one ChIP-seq meta-cluster of the factor in the promoter, -1000 to +100 bp from the transcription start site

Bound genes (325):
Tsp29Fb, CG13643, Polr2B, pip, CG14636, asRNA:CR43469, CG5757, aos, CG5611, ph-d, RpS14b, CG42784, CG3603, CG14294, Sou, CG11191, CG34284, cu, CG12075, Nepl20, ph-p, Nup37, DCP2, lncRNA:CR43126, bbx,
Acsf2, CG13501, Ldh, rgn, jp, CG4467, msn, lncRNA:CR45286, CngA, Kah, CG33080, CG11892, PolD2, CG1635, AANATL7, scaRNA:MeU1b-A234, CG11158, Shrm, Rdh1, Drip, dx, asRNA:CR44192, CG2930, Agpat2, Adck5,
Sarm, Tob, Ptp36E, CR33222, fru, Fas2, RpL7, Jheh1, Oscillin, scaRNA:MeU5-C46, mir-9378, lncRNA:CR43399, Mad, Ac13E, lncRNA:CR44895, Vajk2, CG5973, sky, FBgn0028336, CG16956, CG42319, CG14853, nord, CG13101, CG17121,
CG4586, CG2865, Dpp10, Hs3st-A, Orct, Gmppb, AsnS, snoRNA:abba-a, RpS6, CG34056, Fmo-1, Apoltp, CG32115, Mal-A5, CG17027, CG1602, CG3226, CG13743, PGRP-LB, lncRNA:CR45585, E(z), rdgC, Reck, CG1607, CG10165,
chn, lncRNA:CR31044, lncRNA:CR44498, Ca-alpha1T, asRNA:CR45136, cnc, CG5541, FBgn0260441, mir-314, CG6763, RpS28b, lncRNA:CR42657, lncRNA:CR32660, lncRNA:CR33218, OtopLb, scat, CG30411, CG1227, Dtwd2, comm3, CG43894, Dh31-R, Nrx-1, CG16762, CG42268,
wls, eIF2Bbeta, sw, CG12643, CG13038, CG9512, CG32100, CG11357, RpL17, hdly, CG6178, Setd3, sdt, CG2961, CG17075, Gbs-76A, mal, CG12316, wtrw, CG3376, P5cr-2, CG5068, Rgk2, elav, Tsp42Er,
lncRNA:CR45809, CG17982, Spn, GAPcenA, CG11961, Hr51, CG1090, CG5805, CG7460, ppk11, Cdc7, snoRNA:Or-aca2, CG31886, CG5254, CG3588, PIG-G, nebu, CG32243, CG13933, AnxB10, CG13058, CG16727, chb, CG9522, ReepA,
Ugalt, FucTB, Sodh2, CG43850, CG12480, Rhp, CG33116, tRNA:Ile-AAT-1-9, CG5004, CG14968, t-cup, lncRNA:CR44620, CG17834, Hexo2, CG5098, lncRNA:CR45119, Mtl, CG4766, snoRNA:Me28S-A774a, CG15747, Tsp5D, CG45064, Ets96B, CG11257, asRNA:CR44512,
Argk1, Ten-a, CG1142, Pde6, dpr20, Tsp42Eq, p38a, AMPdeam, lncRNA:CR42794, CG3842, Adk2, dlg1, axed, lncRNA:CR31840, snoRNA:185, Reph, CG7179, CG11964, vri, CG43102, ZnT63C, 140up, lncRNA:CR44145, Syx4, bru2,
Pk34A, CG7330, Muc68D, Tsp42Eg, Svil, cpo, Sptr, Gr32a, lncRNA:CR44619, lncRNA:CR43700, prage, Mgstl, CG18622, fray, CG42353, CG14606, OtopLa, Dys, aralar1, pigs, Keap1, Ripalpha, Cipc, CG9992, Pal2,
sds22, l(1)G0320, CG4829, CG15894, Lip4, CG18480, pasi1, Ptpmeg2, Nepl19, CG32267, CG31174, CG31086, Kal1, org-1, RIC-3, CG45065, CG31871, Brf, FBgn0259700, Toll-7, Karl, RpS15Aa, RpL7A, CG5823, CG7694,
Obp99b, RluA-1, app, Trpm, LanB1, CG43347, out, CG3348, CG15784, sp3, CG34417, fzr, CG13566, Idua, CG11710, swa, asRNA:CR46005, MYPT-75D, Regnase-1, snoRNA:Me28S-A774b, Ac78C, ppk16, dnc, RpS27, CG43693,
CG31676, Cnep1r2, fkh, RpL8, bys, Galk, nej, prg, sls, Nmda1, GILT2, Drat, gammaTub23C, CG4733, Ubr3, CG32687, CG31431, CG10353, ND-ASHI, snoRNA:Psi28S-1232, yin, Src64B, asRNA:CR43964, Rrp1, CG32767
